Compound: PF05020182
Species: Homo sapiens
Database: Probes & Drugs

Targets (4):
- KCNQ5 (potassium voltage-gated channel subfamily Q member 5): cellular pActivity 6.23
- KCNQ2 (potassium voltage-gated channel subfamily Q member 2): cellular pActivity 6.48
- KCNQ3 (potassium voltage-gated channel subfamily Q member 3): cellular pActivity 6.48
- KCNQ4 (potassium voltage-gated channel subfamily Q member 4): cellular pActivity 6.2
